# Rbpjl (recombination signal binding protein for immunoglobulin kappa J region-like)

Organism: Mus musculus
Source: TransmiR v3, ChIP-seq

Level 1: binding at a predicted promoter (24):
mmu-mir-12194 mmu-mir-12203 mmu-mir-1231 mmu-mir-187 mmu-mir-1942 mmu-mir-21a mmu-mir-23b mmu-mir-24-1 mmu-mir-26b mmu-mir-27b mmu-mir-331 mmu-mir-339 mmu-mir-5136 mmu-mir-684-2 mmu-mir-6911 mmu-mir-6954 mmu-mir-7001 mmu-mir-7065 mmu-mir-7073 mmu-mir-709 mmu-mir-7215 mmu-mir-7237 mmu-mir-7240 mmu-mir-7685

Level 2: binding at a promoter supported by high-throughput data (22):
mmu-mir-3066, mmu-mir-3084-1, mmu-mir-1958, mmu-mir-7024, mmu-mir-375, mmu-mir-697, mmu-mir-5104, mmu-mir-511, mmu-mir-6984, mmu-mir-6905, mmu-mir-7674, mmu-mir-7076, mmu-mir-6967-1, mmu-mir-3094, mmu-mir-3473g, mmu-mir-6969, mmu-mir-3062, mmu-mir-7069, mmu-mir-6907, mmu-mir-6900, mmu-mir-3569, mmu-mir-7027
